Transcription factor: ZNF596 (zinc finger protein 596)
Species: Homo sapiens
Database: ChEA3 tissue library, colon
Content: genes co-expressed with the factor in samples of this tissue

Co-expressed genes (300):
C15orf61, RP11-43F13.1, SNAPC5, CWC15, ZDHHC4, TZMP1, IL9R, SENP8, MDP1, NKAPP1, GOLGA2P10, AGK, HEATR3, HSPA14, PRR34, PRRT3, IMP3, MRPS18C, MAIP1, UBXN8, MED30, METTL25, TIMM10B, MRPS6, SDHAP1,
PIP4P2, TMA16, ABCC6P1, TBR1, TMEM25, KRT8P46, CLVS1, RWDD3, XYLB, KRT18P34, ARV1, ENHO, WDR20, RP5-862P8.3, LEMD3, HSD17B1, HGH1, MED31, CTDSPL2, INHCAP, ATP5PO, DPP3, DHRS7B, RP11-1021N1.1, KRT84,
ACBD3, PRMT7, RP11-81A22.5, WDR48, TEFM, SPSB1, IL31RA, NCBP2AS2, LTC4S, ZBTB49, TAF1B, TPM3P1, RP11-599B13.6, SPTSSA, SHPK, CSTF1, GAPDHP2, TMEM126A, CTB-134H23.3, COX16, ZSWIM4, CRHBP, BOLA2B, GSTP1, GAPDHP63,
THAP7, TMX2-CTNND1, ATP6V1F, EFNA4, SMUG1, ABI3, RAB19, GPR146, CHMP2B, RP5-878I13.1, TYROBP, IGFALS, CRBN, RP11-154D6.2, DPH6, RP11-16L9.1, SPDEF, PMS2P7, BLNK, SKIDA1, KRT8P43, TMEM11, DYNLT2B, U2AF1, TANGO2,
TSLIG2, KRT18P31, IGHMBP2, DHRSX, Z97634.3, SNAP23P1, TFF3, HSD17B10, ING2, RNF181, TMEM238L, CH17-270A2.2, PDCL, OCEL1, GAPDHP40, KRTCAP2, YWHAZP4, SLC7A4, SSBP2, TEN1, SUGT1, ATP6V1G1, PIGBOS1, RAD52, MTCO1P15,
PRIMPOL, CD58, CDC123, SMIM22, MED4, PIP5KL1, NPAT, COX7B, HLA-L, HIC1, RNF121, EYA3, RBM45, FTCDNL1, TPT1P2, HOXA11, NEUROD2, ACOX3, NUDT8, SIK3, MRPL32, C19orf25, SMNDC1, UQCR10, SHLD3,
AC096664.1, NOXO1, KCNK15, ZNF799, C8orf88, AMMECR1L, MESD, POLDIP2, ATG5, ESPNP, ELP3, LRRC47, GOSR1, GFOD1, NOG, RPS15AP6, PTGER2, BCKDHA, THAP3, TUBAL3, KRT18P9, RP11-128B16.5, PLA2G10, IER3IP1, CKLF,
ANKRD39, TMEM102, FOXS1, DEDD, SIGLEC11, ERV3-1, VRK3, ANXA8L1, CH507-42P11.1, RMDN2, IGKV6D-21, TCEA1, DHX29, TMED9, NDUFC1, EPDR1, ZNF273, ZXDA, IKBKB, SPIN2B, KRT8P34, CNFN, SLC66A3, ARMCX4, CIDECP1,
EAF1, GEMIN7, NDUFB2, KRT8P50, ANXA2P2, DET1, OCIAD2, CNGA1, FDX1, KAZN, NDUFB4P1, PCMT1, RABAC1, SFN, SUMF1, CENPBD1P, MGST2, KIAA0513, AIG1, COX7A2, ACTR3C, CASP9, PABPN1, LRRC37A5P, LRPAP1,
AC006509.7, APOBEC3D, SCFD1, ST7, SLC35E4, DMRTA1, MAP10, FAM120AOS, PCSK1N, RPL36AL, ERICH1, AC108479.2, NKX3-1, EXOSC10, CLYBL, PRKRA, CCL7, R3HCC1L, RP11-567M21.3, OGFOD2, RP11-111K18.1, IL32, FAAH, PEX11G, NMNAT1,
POLE4, C5orf15, IGKV1-12, GIGYF2, GAPDHP70, KLHL32, AGTRAP, CYP4F11, CCL8, SLC38A12, CFAP68, SWSAP1, FBXO21, EGLN1P1, FBXL22, BRINP3, CLEC16A, DHRS7, UBE2Q2P16, ZNF209P, TMEM131L, FANCC, UBA3, HINT2, TOR1A,
HMGN5, PAIP2, TMEM35B, COMMD3-BMI1, GOT2, CDNF, CTSC, IFI27L2, XXBAC-BPG181M17.5, FKBP7, MED29, SPATC1L, NOAZFP, WDFY1, C2orf15, ZNF397, ZMAT5, LSM2, PMS2P4, ZNF420, POLR2L, ZNRF2P2, TLDC2, BCL2L2-PABPN1, CREB3L4
